Organism: Danio rerio
Source: FishEnrichr library GO Biological Process GeneRIF Predicted zscore
Set type: genes predicted for the term from their co-expression with genes already linked to it

Genes (38):
- abcc6a (ATP binding cassette subfamily C member 6a)
- atp2a1 (ATPase sarcoplasmic/endoplasmic reticulum Ca2+ transporting 1)
- bmp3 (bone morphogenetic protein 3)
- cdon (cell adhesion associated, oncogene regulated)
- col11a2 (collagen, type XI, alpha 2)
- col18a1a (collagen type XVIII alpha 1 chain a)
- col1a1b (collagen, type I, alpha 1b)
- col1a2 (collagen, type I, alpha 2)
- col2a1a (collagen, type II, alpha 1a)
- col2a1b (collagen, type II, alpha 1b)
- col4a5 (collagen type IV alpha 5 chain)
- col4a6 (collagen, type IV, alpha 6)
- crabp2a (cellular retinoic acid binding protein 2, a)
- ctnnb1 (catenin beta 1)
- egf (epidermal growth factor)
- entpd5a (ectonucleoside triphosphate diphosphohydrolase 5a)
- fgfr2 (fibroblast growth factor receptor 2)
- fgfr3 (fibroblast growth factor receptor 3)
- fras1 (Fraser extracellular matrix complex subunit 1)
- gli1 (GLI family zinc finger 1)
- ihhb (Indian hedgehog signaling molecule b)
- irx3b (iroquois homeobox 3b)
- ldb2a (LIM domain binding 2a)
- lgr4 (leucine rich repeat containing G protein-coupled receptor 4)
- lhx9 (LIM homeobox 9)
- lrp5 (low density lipoprotein receptor-related protein 5)
- meis1b (Meis homeobox 1 b)
- msi2b (musashi RNA-binding protein 2b)
- ngs (notochord granular surface)
- notch3 (notch receptor 3)
- nr2f1a (nuclear receptor subfamily 2, group F, member 1a)
- quob (quattro b)
- shhb (sonic hedgehog signaling molecule b)
- smyhc1 (slow myosin heavy chain 1)
- sox9a (SRY-box transcription factor 9a)
- sparc (secreted protein, acidic, cysteine-rich (osteonectin))
- tcf7l2 (transcription factor 7 like 2)
- tgfb1a (transforming growth factor, beta 1a)

Gene list: commissural neuron axon guidance (GO:0071679)
